oxylipin metabolic process
Arabidopsis thaliana, Gene Ontology annotations

The chemical reactions and pathways involving any oxylipin, any of a group of biologically active compounds formed by oxidative metabolism of polyunsaturated fatty acids.

Identifier: GO:0031407
Synonyms: oxylipin metabolism
Parent terms: is a carboxylic acid metabolic process
Child terms with annotated genes: oxylipin biosynthetic process (23)
Aspect: biological process
Evidence codes: IDA direct assay; IMP mutant phenotype

Genes annotated directly (4):
- AOS (allene oxide synthase): acts upstream of or within, IDA PMID:16831431
- NOXY2 (uncharacterized protein): involved in, IMP PMID:26417008
- OPR1 (12-oxophytodienoate reductase 1): acts upstream of or within, IDA PMID:9346960
- RD20 (Caleosin-related family protein): acts upstream of or within, IDA PMID:19467604

Further genes annotated to more specific terms (21):
- OPR2 (12-oxophytodienoate reductase 2)
- FAD5 (fatty acid desaturase 5)
- OPR3 (oxophytodienoate-reductase 3)
- MES3 (methyl esterase 3)
- MES16 (methyl esterase 16)
- LOX4 (PLAT/LH2 domain-containing lipoxygenase family protein)
- LOX6 (PLAT/LH2 domain-containing lipoxygenase family protein)
- MES10 (methylesterase)
- DGD1 (UDP-Glycosyltransferase superfamily protein)
- LOX2 (lipoxygenase 2)
- LOX3 (lipoxygenase 3)
- JMT (jasmonic acid carboxyl methyltransferase)
- LOX1 (lipoxygenase 1)
- ACL (acetone-cyanohydrin lyase)
- ATPXG2 (PEROXYGENASE 2)
- ATS1
- PLA2A (phospholipase A 2A)
- MES9 (methyl esterase 9)
- MES1 (methyl esterase 1)
- FLU (Tetratricopeptide repeat (TPR)-like superfamily protein)
- LOX5 (PLAT/LH2 domain-containing lipoxygenase family protein)
